Organism: Homo sapiens
Source: Enrichr library Orphanet Augmented 2021
Set type: genes associated with a disease
Resource: http://www.orphadata.org/

Genes (101):
HELZ2 IKBKE TBC1D22A ELF4 PTAFR GMIP UNC13D MAP2K3 SHKBP1 ELL PSMB10 RNPEPL1 NBEAL2 PTPN6 RIN3 SP110 SH3TC1 PRKCD IRF1 ARHGAP45 TICAM1 MOB3A ARAP1 ARHGAP27 ZC3H12A
ICOSLG PARP12 ANXA11 TRIM14 MLKL DTX2 TGFB1 VASP MAN2B1 IRF5 SBNO2 NCF2 RGS19 RHBDF2 NLRC5 EFHD2 CYBC1 IFI35 PARP10 ADGRE5 RELB STAT6 TCIRG1 TRADD SH3BP1
BCL3 IFI30 OAS3 RELT TAP2 ADAM8 SLC12A9 CSK MAP3K11 IL4R NOD2 CCDC88B TYMP CIMAP1B ARPC1B NFKBID ZFP36 IRF7 STXBP2 TNIP1 ARHGEF1 NINJ1 TAPBP PRKD2 TMC6
GSDMD STX4 SIRT7 IL17RA GPR132 ISG20 CYTH4 ARID5A RPS6KA1 AP5B1 PLEKHM1 ORAI1 UNC93B1 TAP1 FMNL1 ARRDC2 SYNGR2 SLC8B1 STK10 TFEB NCF1C NFKB2 PRMT2IP SIPA1 RHOG
HCG4P11

Set: Palmoplantar keratoderma-esophageal carcinoma syndrome ORPHA:2198
